Phenotype: matted coat
Species: Mus musculus
Database: Mouse Genome Informatics, Mammalian Phenotype annotations of single-gene genotypes
Description: coat hairs sticks together to form clumps and does not lie flat
Identifier: MP:0003846
Parent terms: is a abnormal hair texture

Genes whose perturbation gives this phenotype (8):
- exf (exfoliative): exf/exf PMID:131843
- ro (rough): ro/ro
- Zdhhc21 (zinc finger, DHHC domain containing 21): Zdhhc21<dep>/Zdhhc21<dep>
- Tmem79 (transmembrane protein 79): Tmem79<ma>/Tmem79<ma>; Tmem79<ma>/Tmem79<ma> PMID:24060273; Tmem79<ma>/Tmem79<ma> PMID:24084074
- Scd1 (stearoyl-Coenzyme A desaturase 1): Scd1<ab-2J>/Scd1<ab-2J> PMID:10854228; Scd1<ab-J>/Scd1<ab-J> PMID:10854228
- Liph (lipase H): Liph<tm1Aoki>/Liph<tm1Aoki> PMID:21857648
- Pkp3 (plakophilin 3): Pkp3<tm1.1Fvr>/Pkp3<tm1.1Fvr> PMID:18079750
- Fgf7 (fibroblast growth factor 7): Fgf7<tm1Efu>/Fgf7<tm1Efu> PMID:8566750
